Organism: Rattus norvegicus
Source: Alliance of Genome Resources disease annotations
Evidence codes: IEA electronic annotation

Associated genes (2):
- Cenpc (centromere protein C): implicated via orthology, IEA based on CENPC (Hsa)
- Fbn1 (fibrillin 1): implicated via orthology, IEA based on FBN1 (Hsa)

Disease: CREST syndrome
A syndrome characterized by calcinosis, Raynaud's phenomeno, esophageal dysmotility, sclerodactyly and telangiectasia.
Identifier: DOID:0060218
Synonyms: Calcinosis, Raynaud's phenomenon, Esophageal dismobility, Sclerodactyly, Telangiectasia Syndrome; Calcinosis Raynaud Phenomenon Sclerodactyly Telangiectasia; CREST syndromes; CRST Syndrome; CRST syndromes
Parent terms: is a Raynaud disease; is a telangiectasis; is a limited scleroderma; is a calcinosis; is a syndrome; is a dyskinesia of esophagus
